# PMC6719725 F6

Organism: Homo sapiens
Source: Enrichr library PFOCR Pathways 2023
Set type: genes read from a pathway figure of a published paper
Resource: https://pfocr.wikipathways.org/

Genes (19):
CBLB, CD4, CTLA4, EOMES, GRAP2, HTRA2, HTRA4, IL17F, JAK2, LAT, MPO, POR, REL, RETNLB, RICTOR, SLA, STAP2, STAT4, TFF3

Study: PMC6719725
